Organism: Mus musculus
Source: Gene Ontology annotations
Aspect: biological process
Evidence codes: ISO sequence orthology

Genes annotated directly (1):
- Nr4a1 (nuclear receptor subfamily 4, group A, member 1): involved in, ISO

GO term: neurotransmitter secretion involved in regulation of skeletal muscle contraction
The regulated release of neurotransmitter into the synaptic cleft involved in skeletal muscle contraction. A neurotransmitter is any of a group of substances that are released on excitation from the axon terminal of a presynaptic neuron of the central or peripheral nervous system and travel across the synaptic cleft to either excite or inhibit the target cell. Among the many substances that have the properties of a neurotransmitter are acetylcholine, noradrenaline, adrenaline, dopamine, glycine, gamma aminobutyrate, glutamic acid, substance P, enkephalins, endorphins and serotonin.
Identifier: GO:0014860
Synonyms: neurotransmitter secretion involved in control of skeletal muscle contraction
Parent terms: is a neurotransmitter secretion; part of regulation of skeletal muscle contraction by neural stimulation via neuromuscular junction
